Organism: Homo sapiens
Source: Harmonizome dataset Pathway Commons Protein-Protein Interactions
Set type: interacting protein
Association: protein-protein associations from low-throughput or high-throughput protein-protein interaction data
Measurement: association by data aggregation

Genes (3):
- EGFR (epidermal growth factor receptor)
- ERBB2 (erb-b2 receptor tyrosine kinase 2)
- LCP2 (lymphocyte cytosolic protein 2)

Gene list: CLNK
cytokine-dependent hematopoietic cell linker. MIST is a member of the SLP76 family of adaptors (see LCP2, MIM 601603; BLNK, MIM 604515). MIST plays a role in the regulation of immunoreceptor signaling, including PLC-gamma (PLCG1; MIM 172420)-mediated B cell antigen receptor (BCR) signaling and FC-epsilon R1 (see FCER1A, MIM 147140)-mediated mast cell degranulation (Cao et al., 1999 [PubMed 10562326]; Goitsuka et al., 2000, 2001 [PubMed 10744659] [PubMed 11463797]).[supplied by OMIM, Mar 2008] (NCBI Entrez Gene Database, 116449)
Link: http://www.ncbi.nlm.nih.gov/gene/116449
